# viable elongated vegetative cell during phosphate starvation

Organism: Schizosaccharomyces pombe
Source: PomBase single-locus phenotype annotations

A cell morphology phenotype in which a vegetative cell is viable and elongated when the cell is subject to phosphate starvation.

Genes whose perturbation gives this phenotype (1):
- myo1 (myosin I myo1): myo1delta (deletion, microscopy) PMID:26345368

Identifier: FYPO:0004970
Synonyms: elongated viable vegetative cell during phosphate starvation; viable elongated cell during phosphate starvation during vegetative growth; viable elongated vegetative cell during cellular response to phosphate starvation
Parent terms: is a viable elongated vegetative cell
